# SRSF9 K562

Organism: Homo sapiens
Source: ENCODE eCLIP, as collected in the RBP Gene Set Collection v1.0
Content: genes whose RNA carries reproducible eCLIP peaks of the protein in the named cell line

Bound RNAs (194):
AAMDC, ADAM15, ADIPOR1, AGBL5, AMFR, ANKS1B, APRT, ARAP1, ARPC5L, ATP5F1E, ATP5MG, ATP6V1F, BCOR, BICRA, BNIP3, BOLA3, BRAP, CACNA2D4, CALM3, CCDC85B, CCND3, CDH1, CDK5R2, CEP295, CFL1,
CHSY3, CMPK1, COL22A1, COMT, COX5B, CRACD, CTC1, CUX1, DBNDD1, DDOST, DHFR, DIP2C, DNPH1, E2F4, EGFL7, EI24, ELOC, EML3, FAAP20, FAM234B, FBXW11, FLOT1, FLOT2, FNDC10, FZD3,
GCNT1, GNAS, GOLGA4, GPAA1, GSE1, GTF3A, GYPC, HBE1, HBG2, HDDC2, HFM1, HINT1, HMGN1, HSP90AB1, ISCU, KCTD20, LINC00609, LINC00910, LINC01138, LMBR1, LRRC59, MAD2L2, MAPKAPK2, MATR3, MCRIP2,
MED12L, METRN, MGAT4D, MIF, MIMS2, MIR3609, MRPS16, MRPS18B, MSANTD3, MST1R, MTPN, MUC16, NCAPG2, NENF, NKX3-2, NLRP6, NME4, NOP58, NSD2, NSD3, NT5DC2, OGA, OGT, PANK3, PBX2,
PCSK6, PID1, PKN1, PLXND1, PPIA, PPP1R12A-AS2, PPP1R14B, PPP1R26, PPP4R1, PSME4, PTMS, PTP4A2, PUM1, PXMP2, RASGEF1C, RC3H2, RNA5SP145, RNA5SP149, RNA5SP161, RNA5SP191, RNA5SP216, RNA5SP225, RNA5SP259, RNA5SP267, RNA5SP298,
RNA5SP352, RNA5SP366, RNA5SP370, RNA5SP389, RNA5SP429, RNA5SP442, RNA5SP48, RNA5SP481, RNA5SP99, RNU2-4P, RNVU1-2, RPL21, RPL22, RPL23A, RPL8, RPS15A, RPS29, RPS3, RPS8, RYR2, SARAF, SCAI, SCARNA16, SCARNA9, SCD,
SEC14L1, SENP3, SERF2, SLC2A4RG, SLC9D1, SLCO5A1, SNHG20, SNHG4, SNORA74A, SNORD102, SNORD12, SNORD15A, SNORD46, SNORD4A, SNORD70, SNORD90, SPINDOC, SRCAP, SRM, STARD10, STRADB, SUMO3, SYCP2L, TBL3, TLE5,
TMEM123, TMEM219, TOMM40, TPGS2, TRRAP, TUBA1B, TUBA1C, UBA2, UBE2B, UBE2S, UBL5, UQCRQ, VEGFA, WSB2, YES1, ZFAS1, ZFHX3, ZNF536, ZNF787
